Organism: Homo sapiens
Source: Human Phenotype Ontology gene annotations

Genes with this phenotype in their diseases (20):
- ACAN (aggrecan): short stature and advanced bone age, with or without early-onset osteoarthritis and/or osteochondritis dissecans (OMIM:165800)
- ANKRD55 (ankyrin repeat domain 55): Rheumatoid factor-negative polyarticular juvenile idiopathic arthritis (ORPHA:85408, occasional)
- CD247 (CD247 molecule): Rheumatoid factor-negative polyarticular juvenile idiopathic arthritis (ORPHA:85408, occasional)
- CLCN7 (Cl-/H+ antiporter 7): autosomal dominant osteopetrosis 2 (OMIM:166600)
- COL2A1 (collagen type II alpha 1 chain): Familial avascular necrosis of femoral head (ORPHA:86820, frequent); mild spondyloepiphyseal dysplasia due to COL2A1 mutation with early-onset osteoarthritis (OMIM:604864, 10/10); vitreoretinopathy with phalangeal epiphyseal dysplasia (OMIM:619248)
- COMP (cartilage oligomeric matrix protein): multiple epiphyseal dysplasia type 1 (OMIM:132400)
- FRZB (frizzled related protein): osteoarthritis (OMIM:165720)
- GDF5 (growth differentiation factor 5): Angel-shaped phalango-epiphyseal dysplasia (ORPHA:63442, frequent)
- HLA-B (major histocompatibility complex, class I, B): ankylosing spondylitis 1 (OMIM:106300)
- IL2RA (interleukin 2 receptor subunit alpha): Rheumatoid factor-negative polyarticular juvenile idiopathic arthritis (ORPHA:85408, occasional)
- IL2RB (interleukin 2 receptor subunit beta): Rheumatoid factor-negative polyarticular juvenile idiopathic arthritis (ORPHA:85408, occasional)
- MAN2B2 (mannosidase alpha class 2B member 2): Congenital disorder of glycosylation, type 1EE (OMIM:621140, 1/1)
- PFN1 (profilin 1): Paget disease of bone 7 (OMIM:621600, 1/1)
- PTPN2 (protein tyrosine phosphatase non-receptor type 2): Rheumatoid factor-negative polyarticular juvenile idiopathic arthritis (ORPHA:85408, occasional)
- PTPN22 (protein tyrosine phosphatase non-receptor type 22): Rheumatoid factor-negative polyarticular juvenile idiopathic arthritis (ORPHA:85408, occasional)
- SMAD2 (SMAD family member 2): Loeys-Dietz syndrome 6 (OMIM:619656, 1/2)
- SMAD3 (SMAD family member 3): aneurysm-osteoarthritis syndrome (OMIM:613795, 4/26)
- STAT4 (signal transducer and activator of transcription 4): Rheumatoid factor-negative polyarticular juvenile idiopathic arthritis (ORPHA:85408, occasional)
- TRAPPC2 (trafficking protein particle complex subunit 2): Spondyloepiphyseal dysplasia tarda (ORPHA:93284, frequent); spondyloepiphyseal dysplasia tarda, X-linked (OMIM:313400)
- TRPV4 (transient receptor potential cation channel subfamily V member 4): Familial avascular necrosis of femoral head (ORPHA:86820, frequent)

Phenotype: Hip osteoarthritis
Identifier: HP:0008843
Synonyms: Osteoarthritis of hip
Parent terms: is a Osteoarthritis
